Gene list: hsa-miR-1285
Species: Homo sapiens
Database: Harmonizome dataset TargetScan Predicted Conserved microRNA Targets
Link: http://www.targetscan.org/cgi-bin/targetscan/vert_70/targetscan.cgi?mirg=hsa-miR-1285
Set type: microRNA
Association: target gene-microRNA associations predicted using conserved miRNA seed sequences
Measurement: association by computational motif search

Genes (348):
TRIM9 AHI1 TYW3 ARRDC3 RYBP TFAP2A ZNF322 IPO9 AGBL4 TRMT13 TCAP SRPRA TSG101 TRIM16 ARIH1 MRM3 EML5 HOXA13 FERRY3 GDNF SEC14L1 MIER3 REM1 TFB1M KCNK2
TCF12 PGAP2 SEC63 FAM163A SLC10A3 PPP3CB UQCR10 ITSN1 PPP1R16B PBX1 DPYSL2 GRIP2 ATP8A1 TMEM79 FOXP1 MARCKSL1 RLIM CNN1 CASC3 HSF5 SRRM1 AKT2 LYPLA2 SUV39H1 RHBDL3
ADCY2 EID1 SLC6A4 CHL1 ASXL1 KCTD3 RTL8B LRRTM3 NCALD LRRC41 DMTN ISM2 KIF9 COL5A1 CELF1 SLC30A6 NRP1 DCHS1 MARK2 M6PR NPLOC4 SLC38A3 SCNN1A ZC3H10 BRAP
TSR2 USH1G BAK1 LHX8 KIAA1671 NUDCD3 NUP43 SYT9 VPS36 ANKRD52 CYP26B1 IGFN1 NAGS GALNT17 LZTR1 NFYA SNHG28 KPNA6 GLUL BTRC CAPN7 GPR68 CCL22 STAC3 TCHP
BRD4 WTAP WDR37 CHML SEMA3G PHF21A PLEKHM1 PODXL ACVR2A TRIM62 BCL2L2 SNCA CHD9 CSNK1G3 ACTR5 XYLT1 APBB2 SPTLC3 HMGB3 RIMS3 PAF1 PEAK1 NOL3 GLG1 NLGN2
YEATS2 FBXO41 LMAN2 PTGFRN BCORL1 INO80E MAPK1IP1L RHOH SYNPO PTOV1 KLF12 CDS2 PPM1A EGR3 ARF3 STN1 TRIM10 MICOS10 PIM2 C2orf68 MEOX1 PLPBP SEMA4B LETMD1 RALGAPA2
SEPTIN3 GNAT1 CACNA1I GUCY1A2 VCPIP1 DACT3 SETBP1 ELF4 MAP2K4 RAB11FIP5 CSDC2 KATNB1 NOTCH2 TRIM44 ATXN7L3B PPME1 CELF6 SV2A MDGA1 LHX6 ARID4A DUOX1 SRSF3 FZD9 HNRNPA2B1
CLASP1 DTX1 FBXL19 AHCYL2 PIK3R1 TSHZ2 ABAT NUAK1 ZDHHC18 POLR2F TLN2 CSMD2 IGFBP4 SHROOM4 WWC1 CCR2 MGME1 IKZF2 DNAJC5G CALM3 OXSR1 CISD3 FGD3 ACVR1B ATP6V0D1
CD83 MCTS1 MPP2 CSRNP1 FBXL20 EEFSEC ELP5 LCNL1 TSPAN18 ERGIC1 KLLN ADO PTEN DIS3L2 RBFOX2 NR5A1 NIPSNAP1 ZNRF1 ADARB2 DDA1 CCDC69 GRIN1 TNFRSF1B KCNQ3 CNIH2
ASPNAT NALF2 JUN SDC3 SS18L1 ZBTB7B PRR14L POLDIP2 ITGA5 CCBE1 TNRC6B STK16 CCDC102A TBX15 ELFN2 SHANK3 BMPR2 ABHD2 FZD7 SRF USP54 FAM53C OTULIN STK4 BAIAP2L2
TCF7L1 SOCS7 PTPN14 TBC1D13 ZHX3 PRMT2 JADE2 THRB ATXN7L3 PPIL6 CA5B HEG1 RAB11FIP3 WIPF2 CDH24 NOS1 SMARCD1 CPLX2 CBFA2T2 OSBPL7 RUNX3 RC3H1 FGF14 FFAR3 TMPPE
CD248 KIF21B AAK1 VAMP2 ATP1B2 ST3GAL3 NDRG4 CAMK2N2 STX1B SLC26A9 CNNM1 SENP5 CACNB3 ZNF76 DCBLD2 ERF SLC24A2 ADAT2 RAB11FIP4 CD84 GRK2 VPS39 IGF2BP1 ZDHHC3 ATG4B
FOXN3 BMP8B GNA12 SP1 ARHGAP19 MYO1D GZF1 SBNO1 ST7L MMP19 HEYL HIC2 FAIM2 SLC17A5 TMUB1 STRN ZMAT3 EFNB1 SLC23A2 RFX1 ATOH8 ZER1 ANKS6 PCDH11Y EBF4
PCDH11X LHFPL4 PEG3 DLG2 PLEKHM3 WDTC1 RAB22A PDE4D TEAD1 CNP ATP2B2 FAM120C N4BP3 GSK3B TTBK1 SNX27 MAP3K3 TRABD2B HIF1AN FBXO33 SH3PXD2B RNF157 NAV1
